Phenotype: Pulmonary Langerhans cell histiocytosis
Species: Homo sapiens
Database: Human Phenotype Ontology gene annotations
Description: Accumulation of monoclonal CD1a-positive Langerhans cells in the bronchioles and alveolar interstitium that can cause damage to the lungs.
Identifier: HP:0034769
Parent terms: is a Abnormal pulmonary interstitial morphology

Genes with this phenotype in their diseases (2):
- MAP2K1 (mitogen-activated protein kinase kinase 1): Langerhans cell histiocytosis (ORPHA:389, occasional)
- NRAS (NRAS proto-oncogene, GTPase): Langerhans cell histiocytosis (ORPHA:389, occasional)
